Organism: Homo sapiens
Source: DISEASES (Jensen lab), experiments channel; confidence from 1 to 5
Further genes annotated only to more specific terms: 1567

Genes annotated directly: confidence 1, TIGA (92):
MSRB3 GABARAP WIF1 C1orf116 ACSS2 UQCC1 CLIC2 YOD1 ELP5 PHF23 PITPNM2 DLG4 APLF GTF3C5 STX10 CTDNEP1 PLSCR3 CDK2AP1 YBX2 ACAP1 LEMD3 SLC2A4 SCARA5 PHF21A GGT7
STXBP5 EPS8L1 FREY1 PEX16 XCL2 NLRP2 TIMM9 ARID4A TRMT1 NFIX ARMH4 XCL1 GSS CEL MYH7B DCHS2 PLEK C1orf198 GPS2 LY86 CLDN7 RDH13 PFKFB2 TOMM20L CRY2
MTRFR LIFR EIF5A TC2N OR4C46 MAPK8IP1 TP53INP2 NEURL4 LARGE2 RALGDS TNK1 NUGGC RAB39B ACADVL KCTD11 KIAA0586 CAPN9 LYL1 NCR1 IER2 TMEM95 FBXO48 TTC13 NACC1 NLRP7
PPP1R12C CNRIP1 C4BPB CD93 CACNA1A THBD MPHOSPH9 SSTR4 CATSPERB GP6 TMEM256 NCOA6 OR4A5 PIGU ELP3 DVL2 C4BPA

Genes annotated directly: confidence 2, TIGA (101):
ADAMTS13 ADAMTSL2 AGBL2 AMBRA1 ANO2 AP1M2 ARFGAP2 ARHGAP1 ATG13 ATG4D ATP1B1 BLZF1 BRCC3 C1QTNF4 CACFD1 CCDC181 CDKN2D CELF1 CKAP5 CMC4 CMIP CSTPP1 CYP4V2 DNM2 DPT
EDEM2 EIF6 F11 F2 F5 F8 F9 FAM149A FAM180B FGA FGB FGG FIRRM FNBP4 FUNDC2 GBGT1 GRK5 HARBI1 HK1 ILF3 KBTBD4 KIFAP3 KLKB1 KRI1 LRAT
LRP4 MADD MCF2 MED22 METTL18 MMP24 MMP24OS MTCH2 MTCP1 MYMK NDUFS3 NEUROG3 NME7 NTMT2 NUP160 OBP2B OSMR PACSIN3 PLCG2 PLRG1 PRDX3 PROCR PSMC3 PTPMT1 PTPRJ
QTRT1 RAPSN REXO4 RPL7A SACK1C SCYL3 SELE SELL SELP SFXN4 SLC19A2 SLC2A6 SLC39A13 SLC44A2 STKLD1 SURF1 SURF2 SURF4 SURF6 TACR2 TRPC4AP TSPAN15 VBP1 VWF ZFPM2
ZNF408

Term: vascular disease
A cardiovascular system disease that primarily affects the blood vessels which includes the arteries, veins and capillaries that carry blood to and from the heart.
Identifier: DOID:178
Synonyms: vascular diseases; vascular disorder; vascular tissue disease
Parent terms: is a cardiovascular system disease
Child terms with annotated genes: artery disease (1243); retinal vascular disease (15); ischemia (451); peripheral vascular disease (121); vascular hemostatic disease (87); cerebrovascular disease (496); vasculitis (205); Aneurysm (271); Myocardial Ischemia (451); vascular skin disease (193)
